# negative regulation of transcription regulatory region DNA binding (GO:2000678)

Organism: Mus musculus
Source: miEAA, GO Annotations indirect mature

microRNAs (39):
- mmu-miR-1192
- mmu-miR-149-5p
- mmu-miR-181a-5p
- mmu-miR-1927
- mmu-miR-1930-5p
- mmu-miR-204-5p
- mmu-miR-20a-5p
- mmu-miR-223-3p
- mmu-miR-24-3p
- mmu-miR-27a-3p
- mmu-miR-27b-3p
- mmu-miR-290a-5p
- mmu-miR-292a-5p
- mmu-miR-3065-5p
- mmu-miR-329-3p
- mmu-miR-335-3p
- mmu-miR-339-5p
- mmu-miR-340-5p
- mmu-miR-343
- mmu-miR-344d-3p
- mmu-miR-344e-3p
- mmu-miR-3473c
- mmu-miR-362-3p
- mmu-miR-377-3p
- mmu-miR-410-3p
- mmu-miR-451a
- mmu-miR-466f-3p
- mmu-miR-466i-3p
- mmu-miR-466m-3p
- mmu-miR-466o-3p
- mmu-miR-495-3p
- mmu-miR-500-3p
- mmu-miR-501-3p
- mmu-miR-615-5p
- mmu-miR-653-5p
- mmu-miR-673-5p
- mmu-miR-677-5p
- mmu-miR-684
- mmu-miR-712-5p
